# cellular component biogenesis

Organism: Homo sapiens
Source: Harmonizome dataset GO Biological Process Annotations 2015
Set type: biological process

A process that results in the biosynthesis of constituent macromolecules, assembly, and arrangement of constituent parts of a cellular component. Includes biosynthesis of constituent macromolecules, and those macromolecular modifications that are involved in synthesis or assembly of the cellular component. (Gene Ontology, GO_0044085)

Genes (87):
AATF, ACAD9, BCS1L, BOP1, CHCHD5, CLIP3, COA1, COA3, COX14, COX19, DROSHA, EBNA1BP2, EIF6, EMG1, GNL1, GNL2, GNL3, GNL3L, GTPBP10, GTPBP4, ISG20L2, LSG1, MALSU1, MRPL10, MRPL36,
MRTO4, MTG2, NAF1, NDUFAF3, NDUFAF4, NDUFAF5, NDUFAF6, NDUFAF7, NDUFS4, NDUFS5, NDUFS7, NDUFS8, NLE1, NOA1, NOP14, NOP16, NUBPL, OXA1L, PES1, PEX11A, PEX16, PEX3, POLR1B, RIOX2, RPL11,
RPL14, RPL26, RPL35A, RPL5, RPL7, RPL7A, RPLP0, RPS15, RPS16, RPS17, RPS18, RPS19, RPS21, RPS24, RPS28, RPS6, RPS7, RRN3, RRP36, RRS1, RSL24D1, SBDS, SDAD1, SDHAF1, SLC25A33,
SNU13, SURF6, TAFAZZIN, TGS1, TIMM21, TTC19, UQCC1, UQCC2, UTP11, WDR12, WDR55, ZNHIT6

Link: http://amigo.geneontology.org/amigo/term/GO:0044085
